Organism: Mus musculus
Source: Gene Ontology annotations
Aspect: biological process
Evidence codes: IDA direct assay; IEA electronic annotation; ISO sequence orthology

Genes annotated directly (1):
- Slc35d1 (solute carrier family 35 (UDP-glucuronic acid/UDP-N-acetylgalactosamine dual transporter), member D1): acts upstream of or within, IDA PMID:17952091 | involved in, IEA; ISO

Genes annotated directly: involved in, IEA (5):
- Slc35a1 (solute carrier family 35 (CMP-sialic acid transporter), member 1)
- Slc35a2 (solute carrier family 35 (UDP-galactose transporter), member A2)
- Slc35a3 (solute carrier family 35 (UDP-N-acetylglucosamine (UDP-GlcNAc) transporter), member 3)
- Slc35a4 (solute carrier family 35, member A4)
- Slc35a5 (solute carrier family 35, member A5)

Further genes annotated to more specific terms (7):
Slc35b4, Slc35g3, Slc35d3, Gprasp3, Slc35d2, Slc35h1, Slc35b1

GO term: pyrimidine nucleotide-sugar transmembrane transport
The process in which a pyrimidine nucleotide-sugar is transported across a membrane. Pyrimidine nucleotide-sugars are pyrimidine nucleotides in glycosidic linkage with a monosaccharide or monosaccharide derivative.
Identifier: GO:0090481
Synonyms: pyrimidine nucleotide-sugar membrane transport
Parent terms: is a nucleotide-sugar transmembrane transport
Child terms with annotated genes: CMP-N-acetylneuraminate transmembrane transport (1); UDP-glucose transmembrane transport (3); UDP-glucuronate transmembrane transport (2); UDP-N-acetylgalactosamine transmembrane transport (2); UDP-xylose transmembrane transport (1); UDP-galactose transmembrane transport (3); UDP-N-acetylglucosamine transmembrane transport (6)
